H3K9ac skeletal muscle myoblast hg19
Homo sapiens, Enrichr library ENCODE Histone Modifications 2015

Set type: genes marked by a histone modification in a cell type, from ChIP-seq
Resource: http://genome.ucsc.edu/ENCODE/downloads.html

Genes (2000):
E2F8, UNC45A, MYO6, RBM5-AS1, NOP16, ZBTB41, ATP6V1E1, PLAAT4, SLC25A12, TBC1D9, MED28, GPATCH4, TMEM107, UTP4, LOC257396, THAP8, FAM185A, STAT6, MIR4665, SCD5, PCDH18, TIRAP, CTF1, GADL1, MTF1,
ORC1, TMUB1, RCE1, NDUFA1, H2AC8, NDUFA5, FITM1, AHSA1, PEX12, CCZ1B, HYAL3, LINC00163, RNASET2, SCARA3, TNFAIP8, RPGR, ATRIP, NIPA1, KBTBD4, C1R, STEAP2, LYRM1, TYK2, SLC25A34, SIRT4,
PEX13, TTC38, BST1, RAD9A, MRE11, SLBP, FKRP, SUPT7L, BPGM, GPS1, WDPCP, ITGB1BP2, NIT2, TSTD2, TRMT44, NTPCR, SNORA61, RPF2, SLC9A7, DDX42, RBM42, PTPN23, RIOK1, PCDHB7, FAM114A2,
ZNF365, FARSB, ARMC7, MRPS7, WDSUB1, ZNF391, SDF2, THOC5, PSMA2, FLJ35024, ZNF174, BMPER, SGTB, MIR4799, MRPS18C, CFAP97, APBB1, CAPZA1, PGAP4, ERCC6, RASA2, PIAS4, CYYR1, FZD3, PRH1-PRR4,
ZKSCAN3, BRD9, DNAL1, RANBP2, TMEM164, NUFIP1, ZBTB44, MIR181A2HG, PAQR3, LENG1, ZNF182, TIMM21, CENPK, MTHFSD, TBC1D9B, TMEM250, GNPAT, EEF1B2, SLC25A27, NIPAL1, TSPAN12, MED7, PHKB, SLC16A13, EEF1AKMT2,
LOC728084, SLC2A13, MX1, PLCD1, ST3GAL3, LOC645513, GNPTG, CIP2A, SLC25A25, ECM2, BRF1, HSPE1, MYO18A, VPS45, PDCD2L, YIPF2, PRDM10-DT, MEAK7, PARP16, TRMO, RAB3IL1, ELAC2, CYB5D2, COPS2, PWP1,
ZNF846, RBM34, PPP2R3C, RNF32-DT, PIGV, TCEANC, AMN1, AUTS2, TYMSOS, MSL3B, FAAP100, LOC388906, GGT7, WDR3, HEXA-AS1, UNK, LOC100128640, FZD1, ZNF615, SLC43A2, FANCD2, ERICH1, DNAH6, PTER, C3orf62,
PUDP, AP3M1, MEX3B, ZNF576, SLC26A2, CEP162, STARD5, FUNDC1, ERICH6, INTS14, SRRT, KICS2, SLC25A4, PLK4, LOC100132707, RMND5B, RERG, SNORD27, GFOD3P, SYCE2, RPS12, RNF113A, LOC646762, ZNF300P1, ASCC2,
CEP290, RRP15, SPATA7, BRAP, XXYLT1, FAM131A, ZDHHC1, RFK, SERHL2, RNF138P1, PIGF, KIAA0930, ZNF613, GRIPAP1, ZNF93, DAW1, BAZ2A, FAN1, LYPD6, PCBD2, EHHADH, ADAM17, PCYT1A, DNAJA3, ASTE1,
LOC728613, PYGO2, CDK2AP2, CNOT6L, BEND3, BTD, MIR3165, ZNF544, ANKMY2, BCL2, CLCC1, LIMA1, PFKM, ZNF252P-AS1, PPM1M, SMAGP, RBM18, DDX59, SMDT1, TRIM9, LOC100287015, MRPL20, DDX60, TRIM61, LTBR,
ISG15, MPST, MTG2, TOX4, XAB2, CHAF1A, SERGEF, AGA, TAOK1, KIAA0513, LYSMD3, ZNF354C, ZNF492, RNGTT, DHRS11, RBM10, PGAM5, USP5, NMI, C6orf52, LOC100131067, FAM135A, KIF9, PRDM10, FLVCR2,
SON, KLF4, SERINC5, ZNF444, THAP4, HEXIM2, MAP2K7, LOC100507373, TNFSF13B, ZNF284, ST20-MTHFS, CGN, SCLY, PNRC2, SH3TC1, LOC728730, FBXL18, SPHK1, PGBD1, NUP50, C1orf174, PLIN2, PLA2R1, MLF1, SETDB2,
UBE2D4, IL17RA, ZNF34, SRRD, MCOLN1, SPACA5, GRPEL1, THYN1, MRM3, KIAA0825, ZNF276, LOC100505702, VTI1A, SEC11C, KBTBD6, ZNF48, DISP1, NWD1, UBXN8, PALMD, RPIA, PIGM, HDHD2, PIM2, EFHD1,
MIR675, BSDC1, TMTC3, RPAP3, CPE, MFAP3, HNRNPH3, CFAP69, PIN4, PIPOX, HSPE1-MOB4, DMAC2L, GNS, WASHC5, RRAGC, MBTPS1, GGACT, COG1, PDE7A, OSMR, RNU11, ZNF790, TMX2, ACVR1, RO60,
TNRC6B, CENPQ, LCMT1, S100PBP, TBC1D10B, HARS2, ADPRM, DNPH1, BORCS8, ZNF300, IKBKG, ZNF432, EXOSC4, FBXO3, FEN1, DNAJC18, RAB33B, GDAP2, FLT3LG, MIR3936HG, ZNF420, ADD1, HELQ, SERPINI1, LOC100505854,
XPO5, SULF2, MAP1LC3B2, OGFOD1, PLEKHJ1, ZC3H10, PEX11G, TRNP1, CABCOCO1, PC, ZFPL1, MGAT4B, UBAC2-AS1, ZNF260, SUPT5H, COMMD6, REV1, VIT, VCF1, KLHDC3, POLR2J, LOC100286938, NEMP1, ISOC1, ZNF180,
SUPT4H1, KAT2B, DESI1, TMEM39B, ST7L, ZDHHC12, MZT1, FAM13B, IDH3G, CKLF, PTCD3, RPUSD4, ROPN1L, BDNF-AS, LOC100505681, SLC7A6OS, ACBD4, ADAM15, RARB, MIGA2, RMI2, MYB, FLVCR1, INAVA, IPO13,
OCRL, TRIP4, IFT52, TIGD6, SPAG5, FZD5, C12orf57, SNORA6, NSUN3, ATP7A, KCNF1, SLC25A28, TRMT13, LRRC40, CHD8, ANKRD53, EMC4, USP20, MGC16275, XTBD1, ULK3, CAPN1, THOC7, SRSF11, ATG9A,
HDAC4, MRPS16, CCDC136, SCG2, SMYD1, MTIF2, PSENEN, TRADD, DCTN5, FMO4, USP49, TTC13, NIF3L1, MOAP1, LOC100287314, SAC3D1, HYI, SPNS1, NADSYN1, MIR3178, RNF167, TLCD2, TMEM71, LOC100287482, YME1L1,
NAGPA, TUT4, ENO4, COIL, SPATA33, SH3BP5L, FGFR4, POLR2I, CFAP119, TRIM14, MAP3K13, ROGDI, FRS3, NT5C3A, RNF150, FIG4, BICRAL, TUBGCP4, TMEM128, AUNIP, RBM20, TMT1A, SARS2, ATG10, VPS54,
CLUH, PDCD10, ZDHHC6, POLR3F, IDH3A, LOC100499227, ZNF45, PIK3R2, SLC33A2, ZNF33B, CDKL5, FKBP10, DPY30, PPP4R3B, TCP11L2, ADAT2, SPATA4, CKLF-CMTM1, LOC730102, TSNARE1, ZNF575, C1QTNF2, TEFM, ZNF740, ENO2,
LOC647323, UTS2B, DNALI1, ZNF565, USP4, PTRH1, MOSPD2, WBP11, RPP25L, UQCR10, NAA15, CYBC1, VAMP1, ABHD11, NELFA, GGH, QDPR, MAPK7, TRMT10C, SEPTIN7P2, TMEM170B, ZNF573, CMSS1, POLR1A, RAB4B-EGLN2,
LOC100288432, PALB2, GEM, THADA, CCDC82, NDUFV3, USP18, SNRNP48, RAD51AP1, SNORA28, KCNJ2-AS1, RHPN1-AS1, LOC219347, PDPK1, RFX3, VPS26C, BLM, LDAF1, STX11, LOC400657, KLHDC8B, SREK1IP1, RBBP8, HPS5, SMIM43,
MIR5047, CWC25, CERS5, RABGEF1, SLC66A1, UST, MYNN, HAS2-AS1, IFITM2, DLX2, FKBP11, STYK1, CTPS2, ETNK2, FKTN, GTF2H2C_2, AHSA2P, DNAJC28, ERP29, NDRG1, RANBP10, TPR, HACL1, SUV39H2, LOC100130950,
NMB, SAMD12, ZFYVE19, PLAUR, RNF20, CREB5, DKFZP566F0947, MIMS1, DDX54, MUSTN1, NUDT2, MIR636, TOMM40, AREL1, DNAJB11, GTF3C5, BTN3A1, RSU1, QTRT2, PURA, PCDHB5, PELI3, LOC643733, CCDC43, ZNF784,
CUTC, LOC100294362, NDUFS3, NUDT18, TPGS1, TRIAP1, KLHL42, TWNK, EXOSC2, ABCA17P, PRRT1, TMEM106A, CHCHD1, PPP2R3B, KBTBD3, SMARCE1, OSTF1, BRME1, MCC, ANKRA2, SLC44A1, LIN7C, SYF2, DEDD, KATNIP,
LGALS3BP, GPT2, SP110, TFAP2E, FSAF1, TUBE1, YRDC, MRPS27, FAHD1, POLR3A, SLC7A5, EXOSC1, TUBB4B, FBXO45, GLYATL1, TPMT, HSD17B11, CBY1, CLPTM1L, GTF2F1, NOC4L, CYP46A1, PILRB, MIR298, LOC729852,
CRELD2, FOXJ2, UBE2V1, LIN52, ERMP1, TMEM208, CPAP, BDKRB1, AP5Z1, MCM7, DLL1, NCOA2, ENDOV, HOXA4, HTR1D, MPHOSPH10, WBP2, MMUT, NFX1, PCBP4, TMCO1, HES4, FAM180A, UEVLD, ANKRD27,
ZNF614, SLC5A6, MIDEAS, IL17D, ZNF77, TUG1, COX7A1, LOC100506343, GFUS, ADISSP, DDX12P, TIGAR, HDAC5, UBA7, DIPK1A, CAMK2G, MEA1, RUSC1-AS1, STAG3L4, IDNK, TMEM68, KIF20B, DEMA1, STT3B, MITF,
PEX3, LOC645166, UQCRQ, CXCL2, FANCF, CCDC34, PLD5, SLC71A3P, IGSF8, RGS5, MIR1-2, WDR6, HRH1, ALDH4A1, GTPBP10, SLC35E2B, SRCAP, TDP2, BORA, NMT1, GLMP, PGLS, CLP1, MTRFR, MIR933,
SNX24, EEF1G, SMG1, NGLY1, DNAJC27-AS1, QSOX1, FRAT1, MIR3143, FAM216A, ARL2, SYTL4, SETD2, GOLT1B, ZNF777, MDH2, SNF8, FANCB, FHIP2B, FMO5, ADCK5, MAPT, RASD1, LYSET, PAN2, HECTD2,
ATP5PB, SELENOS, GPATCH11, BTBD7, ZIK1, SBDSP1, DOLK, ERCC1, ACAD10, BMP2K, IRAK1, PSIP1, TBC1D1, BMAL2, ZNF223, SLC25A45, IDUA, RIN2, KIF11, POLRMT, TLR5, TIGD5, LOC100144603, GPR137, MIRLET7A2,
IL12A, AMZ2, C5orf46, KHDRBS3, ATP6V1F, TTLL5, TMEM178A, ST7-OT4, TMX2-CTNND1, PICK1, ZNF717, CAMTA2, TRIP13, CIMAP1C, IGF2BP3, NUP107, PLA2G15, ECD, CEP152, THAP7, NEDD8-MDP1, FBXL8, TMEM80, SAP18, DPYSL3,
RPL7L1, SIRAL1, MARCHF2, RTL3, OSBPL7, DDX19A, RCN3, ASB16, GSTM4, CNPY4, PMS2, GTF2H2C, ERP44, NUDT21, VANGL2, RFC2, URGCP, FBXO16, TBCE, RIMKLB, FBXO43, BCLAF1, PRR13, SLC17A5, SYVN1,
GMPR2, SNORA8, TM7SF3, MTERF3, HBP1, CCDC7, DDX51, RPS6KB1, TBC1D2, TAF3, RMND5A, THG1L, PNISR, SAMD5, MIR548AD, MAST2, PRELID2, DNAL4, CCDC169-SOHLH2, LMOD1, MTHFD2L, MT1M, EXTL1, KREMEN1, MCM5,
GOLGA2, KRAS, WASHC2C, RAB40B, AAR2, RETSAT, EPSTI1, NECAP1, LOC728723, MYL5, TMEM140, AMZ2P1, NHLRC1, C1orf220, GRAMD1C, LYRM2, CARD10, PFKFB3, LRRC14, TRAM1L1, PJA1, TRAF1, KCNT2, ZWINT, CTDNEP1,
FAM167A, BTN3A2, CARINH, PLOD1, COPG1, LOC100132987, KAT7, THAP7-AS1, ZDHHC2, CFAP221, CLDN1, ARL15, CIMIP5, MIR29B1, NPAT, NCBP2, ITGB1BP1, TMEM161B, MIR3153, AKTIP, SLC7A11, RNF217-AS1, ZSWIM2, ZC3H3, MBD6,
DNAH7, ESR2, CYB561D2, ALDH3A2, SMC2, NDUFA2, RAVER1, GLYCTK, MIPOL1, UBL5, HLA-H, AP5S1, CAMTA1, STX3, HPS4, AP1AR, SENP3, SLC25A6, HILPDA, AKR7A2, TEX9, DNAJC19, LGALSL, RPS6KA4, DHX29,
WDR82, SLC25A46, SH2B1, SNRNP40, PRORSD1P, CCNL2, TP53BP1, SLC43A1, NXT1, CWF19L1, ANKRD16, ANOS1, ZNF382, DOK7, KCNJ2, ERCC6L2-AS1, ANKRD18B, NSA2, PGM2L1, SCNM1, MCCC2, COX5B, LRRC73, TTF1, ZNF142,
FTCDNL1, CLCN7, RING1, TIMM29, NOL7, INSR, MRNIP, ZNF75A, TMEM126A, MRPL32, PSMG2, STRN, ZNF252P, FRY, PUS7L, ZNF141, C22orf23, C14orf93, FGF13, SLC39A11, DXO, ELMOD3, SMIM29, TOB2P1, TAF1A,
SLC16A12, RNF135, HYKK, PACRGL, SPRYD3, GLRX, CDKN2AIP, LOC100505549, LLPH, TBC1D22A, CDK11B, NBPF3, KBTBD7, CUTA, ZNF451, TCP1, RBM7, KNOP1, ARFIP1, ZBED10P, SSBP1, PIGA, N4BP2, TRAPPC14, PAK1IP1,
ELOF1, EEIG1, INTS6L, PEX1, CINP, UQCR11, GLIS3, ZNF358, C15orf40, ARL6IP6, RABGGTA, SENP3-EIF4A1, LRRC75B, MIEN1, NDST1, ZFC3H1, LINC01530, BRPF3, POC1A, SUGT1, TAF4, WDFY3, MRPS12, SHARPIN, ARHGEF37,
CHKB-CPT1B, SMIM13, SNORD1A, ATG12, TRMT2A, ATM, POLQ, BDKRB2, BCAS3, PANK4, PCDHGB1, LOC100379224, SLC25A17, PLCD3, AHI1-DT, SLC38A9, ENOX1, MTFR2, ULK1, TMED4, PES1, TMEM120B, DENND2C, FAXDC2, ADNP2,
HIRA, RAP1GDS1, CD68, WDR77, ARL5B, LYAR, TSR3, PCDHGA1, AFF1, ATRNL1, ACAD9, CCS, IP6K1, HDDC3, GFM2, MFAP3L, IRAK1BP1, ZNF79, CENPP, TTC8, NEK9, WDR35, TAX1BP3, ZNF83, LOC100506368,
ADA, LOC440600, FCF1, NME6, GART, APBB2, IDH3B, PHAF1, CCDC181, VPS13B, BMAL1, ACTL10, RUSF1, ANXA4, ZNF263, EVA1C, MYL11, GALNT5, HERC3, SDHAP1, OPHN1, LOC100133957, RPS24, MIR330, EDF1,
CASP9, DPH3, BRIX1, VPS26B, SLC52A2, IFIT1, PPP2R5D, NEDD8, WSB2, ACY1, RPS6KA6, BSCL2, RASSF8, DEPDC5, QPCTL, ELOC, C19orf44, SIGMAR1, PARP14, RRP36, GIT1, TMPPE, SLC14A2, NUP88, PRPF31,
SRM, SLC30A6, MCPH1, LRRC8B, RPS28, OGFOD3, SCN3A, CFAP68, ANKRD40, LOC100128822, ZNF468, PEMT, RSPRY1, INF2, ABHD6, TTLL3, AK9, CDIN1, ZNF442, C10orf71, ZNF345, ZNF815P, DPH5, EXO1, GID8,
ALG11, TMTC2, PCDHGA10, SCO1, FAM229B, KIF4A, LMCD1, MLPH, CYB5D1, HACD3, PIGX, RALGAPA2, NSUN5, H4C3, MMS19, LOC100130992, LOC284023, PXYLP1, LOC285074, PHYHD1, CBR1, POLE, FCSK, YTHDF3, TEDC1,
ZSCAN30, ISY1, ATG2A, TRAPPC11, MTARC2, TMEFF2, JUNB, CAPS2, TSPAN7, LOC96610, PRMT7, CDK19, EFCAB7, LY6S-AS1, LINC00670, MICU3, SIRT2, NPHP3-ACAD11, VPS4B, DGKH, USF3, MARCHF1, C8orf33, LOC100130557, SLC40A1,
PKIG, ZNHIT1, SLC18B1, APAF1, ARMCX4, TMEM44, CDK11A, NEDD4L, CSTF2T, CHAC2, ZNF853, COL4A1, MRPL12, STKLD1, POLR2K, NEURL4, PPP2R5E, SEC23A, PMS1, NAA38, LOC100506385, IFT22, SND1, ASB13, SQOR,
SSH2, PIM3, SLC9A6, PSME3, ZBED8L, ZNF780B, RCAN1, NR3C2, LOC100506844, RAB1B, TFAM, ACVR2A, TXNDC17, CFAP299, ZXDB, CHCHD5, ZNF529, KIF18B, MRPL48, POP4, LOC100652739, CHKB, POP5, IPMK, MAN1A1,
SLC9B1, XG, SLC25A5-AS1, AHCTF1, ZNF81, APOO, GPAM, NPHP3, CCDC107, TCF25, LOC283624, CHTF8, GPALPP1, MGMT, GTF2H1, LOC100507156, SLIRP-OT1, LOC100505826, PLOD3, FAM149B1, PITPNM1, DEAF1, GARIN5A, LRPPRC, PDE1A,
C5orf22, VASH1, RARS2, SPAG16, B9D2, TUT1, LOC92249, IK, ALKBH4, GCDH, DNAJC16, MRM2, ANKRD26, TEKT4P2, GLI4, SFT2D1, LOC641298, C11ORF48, RAPGEF3, USP51, COMMD10, STARD8, ISY1-RAB43, ATP6V0D1, ZNF33A,
ZFYVE9, BRCA1, ZNF547, ARFIP2, WDR18, OXLD1, CYP2U1, GCN1, SF3B2, ZNF696, ATP23, ZNF747, ARSK, COPB1, VPS9D1, GPRIN1, AGTPBP1, GATC, LINC00574, ZDHHC3, SNX29, C1S, H2BC21, TNFSF12, SMIM26,
DDX23, MARCHF8, CLASP2, CTH, TMEM205, CXCL1, SNX4, NLRP1, RPH3AL, NCAPD3, INTS4, UCHL3, CENPBD1P, CTU2, STK4, TIGD7, RPS5, TUBA1B, ZNF782, SIM2, THOC1, LINS1, NDUFAF8, ZNF641, ZNF346,
DELE1, SMIM20, SERPINB9P1, INKA2, CD46, TAF5L, NSL1, ZNF528, LOC100507462, EEF1DP3, FHIP1B, ZFAND2B, SUPT6H, NDUFB9, VRK3, SENP1, SMURF1, ZNF397, LOC400752, MFSD11, NEK11, METTL13, STK36, WDR75, SLC37A2,
LOC100134368, CHERP, LOC100506714, LGALS8-AS1, HEYL, ARL2-SNX15, ARID4A, DYNLRB1, MRPL47, THAP12, SUOX, RABEPK, HLCS, SASS6, CENPH, QRSL1, PPP1R42, MAP1S, HPS3, KRABD3, SLX4, BEND5, PPWD1, KPTN, FAF2,
NDUFA13, NAXE, AUP1, UBN1, DCUN1D4, LDAH, DPM1, DZANK1, RBM27, SOWAHC, CARD8-AS1, NOP14-AS1, CTNS, SMYD3, STPG2, TOR1AIP2, MYO9B, ARL6IP1, LRRTM3, SNORD60, MOCS2, ZNF764, DNAAF11, ZFAT, NAA60,
IKBKB, KPNA4, COA7, ALG8, LOC100505648, ZDHHC17, EMSY, TMEM219, DERL2, TAF9B, PRKACB, VMA21, CCDC110, DZIP3, USP46, LINC00114, GAA, LOC100505894, RBBP4, JOSD1, PUM3, SNX17, PROB1, SPATA6, RAPGEF2,
MEX3A, LRWD1, CC2D1A, MGAT1, TMEM147, SUZ12, WDR54, PDK1, JPH2, FAM161A, PHLDA1, LOC646851, CCDC28B, IGFBPL1, IL11RA, LOC387723, YIPF1, CSRP2, ZNF461, BBS9, MIR218-1, AKIRIN2-AS1, CTSC, SHKBP1, EDEM2,
SMPD2, NCOA7, NSMCE3, PLAGL2, RAD51, PACS1, MSH6, CCDC9, EFCAB6, WDR91, GPR152, GTF2I, APH1B, MIRLET7I, ATP1A1-AS1, MDP1, LOC284648, COX7A2, COX11, ARHGAP12, ZNF271P, PLCXD2, POGLUT1, ALDH5A1, CCDC163,
CNNM2, TBC1D8B, NUP93, LACC1, CEP70, USP2, ARHGAP22, STK32B, TUBA1C, SPAG9, NCR3LG1, RWDD2A, NDUFB11, PNMA8A, ABCF2, RNF121, ALKBH6, ACP2, FBXL6, CAMKMT, ZC3H7A, BCKDHA, EMC7, NUP188, ARAF,
QNG1, DFFB, TTC12, PPP1R21, METTL2A, CIRBP-AS1, LOC220729, NUF2, AGO3, TOP3A, GPN1, EXOC6, RAB4B, MCM8, EXOC8, DTX3L, NDOR1, LOC554206, SNORD50B, BORCS8-MEF2B, TMEM9B, SEMA6C, KLHDC4, LETM1, MAD2L1BP,
LYRM7, LOC284385, SNX16, SMYD2, MCAT, VPS11, KRT10-AS1, LOC100289178, ZNF302, SETD6, SH3BGRL2, TFIP11, MOXD1, NAB2, PPIL3, DTYMK, HCG11, MGC15885, PSMC3IP, LOC100288069, MTARC1, TPP2, ACTRT3, SNORA50C, STT3A,
LRRC58, CRIPT, RPS13, ZNF460, PTPN18, MIR612, TMEM138, HTR7, SETD4, LRRC49, INTS7, AP3S1, PIGK, PRKCD, SUV39H1, SS18L2, FGD3, NUDT1, ZGRF1, PCDHB11, CORO1A, URM1, CLHC1, CDPF1, ZDHHC5,
NBR2, MIR4741, TMEM106C, MIR210, ORC3, NAP1L3, CPSF2, MDN1, FASTK, MAP3K7, SNX30, NUPR1, ECE1, SELENOM, H2BC11, TNFSF12-TNFSF13, UBE2Z, HS2ST1, CDV3, PSMC4, AIP, GAN, TATDN1, H1-0, TIMM44,
TAF11, QARS, EIF4ENIF1, CDC26, TMEM253, ARMH4, ZNF584, MARF1, CCDC134, ABCD1, POLDIP2, GOT1, SNORD1B, PYCR1, SLC22A5, ETFB, ABCD3, FMNL1, PNO1, LCA5L, ACCS, TBC1D16, C4orf51, ATG2B, SH2D6,
KRIT1, ANKIB1, GAB1, SP2, THAP2, ZSCAN32, CUX1, LOC100505666, PPP2R5B, AMACR, DDR2, CREBL2, RBIS, RAPGEF6, PDK2, NCAPG2, RPS2P32, ZNF619, LOC100132273, FLOT2, NAGA, REL, NABP1, ITGB8, APMAP,
TECPR1, CEP44, MED25, RAP2A, UFSP2, TSG101, PLS1, ARL6, ZRANB3, HS1BP3, BTBD9, DYNC2I2, ZSWIM6, TRAPPC13, ADPGK, PEAK1, ASAH2B, ZBTB49, ZCCHC9, PCDHGA7, RICTOR, CLASP1, GALNT10, OFD1, CATSPERG,
SHC4, LOC158572, RBM4B, AGFG2, NVL, RHOJ, HEATR5B, MRPL43, MRPS24, APOBEC2, MMACHC, MTMR11, LOC645431, MAN2C1, BLOC1S3, SHROOM4, TTC3, MIR762, SNRNP200, ARHGAP26, KLHL18, TRIM62, ZNF566, LOC339803, LOC254128,
GFOD2, DNAJC17, NSDHL, ZNF519, SPTLC1, HIRIP3, CHCHD6, SKIL, LOC439994, SMARCD3, NDUFA6, YBEY, PRPSAP2, PSME1, LOC643542, PROSER3, BMS1P4, CCDC159, KCTD13, UPF3A, ZNF8, TP73, SEC24C, MIR3926-2, TDRP,
C4orf36, SLC35E1, ZNF189, XPC, TSEN34, NKRF, TMED1, OSTM1, ATP5MC2, DNAJC10, SLC10A7, MOB3A, MAML3, RWDD4, ARHGEF28, SLC22A4, C18ORF21, YJU2, NDUFAF1, VPS33A, ATN1, TMEM144, TOP6BL, ZNF845, USPL1,
CENPN, MTOR, VPS37C, RAD1, PDCD1LG2, PPCS, PFKFB4, CRPPA, COPG2, H4C8, MACO1, TAPT1-AS1, XKR8, RIGI, ZFP2, SSX2IP, UQCRC2, PLPP6, DCLK1, SPATA24, SUPT3H, ZBTB45, CAT, ZNF143, MIR3184,
LCE3A, ECI1, RBP1, CD24, SNORD76, PREPL, MAPK9, RIC1, TRMT61A, AMOT, C12orf60, IMPDH1, ARRB1, ZNF10, TATDN3, HES1, CDK20, LOC100132352, GATD3, RNF166, PPP1CC, TECPR2, ABCB7, COQ10A, UTP25,
RAB5B, TTC7A, ABT1, ZNF546, LOC255512, OXSM, CLYBL, PLSCR4, BCAM, PRMT5, PSMB3, SPATC1L, AP5B1, WDR45, ZSCAN2, TAPT1, SNORD49B, FUT2BP, MTX3, TRIM25, LRGUK, ABCC3, COL24A1, ADAMTSL5, USP15,
RNF32, ZSCAN16, RPUSD1, TMCO6, PPDPF, ZSCAN21, UBR1, LOC152217, GLMN, LINC01816, OSCP1, SLC38A4, FBXW9, TMEM45A, EIF3L, FAM117B, CCDC169, ASPHD1, ATF6, WDR73, LARP7, DNAJB2, TMED2, DENND11, TRAPPC8,
INTS15, EFHC2, TAF6L, ITGA10, DNAJC27, MYPOP, CCT6A2P, TINF2, CALCRL, POLR2F, CTDSP1, NFATC2, PKN3, MAZ, TUBB2A, EEFSEC, AIFM1, BTN3A3, TRAPPC2B, COA1, RPAP2, SPRTN, PDAP1, GMPPA, ACOX1,
FBXL19, MTREX, IFI44, LOC100133612, MAN1B1, SDF2L1, CPSF7, LINC02872, NAA80, PIKFYVE, DCK, SLC60A2, VIRMA, HDAC1, RNU12, FANCA, POM121C, ZNF286A, NBPF1, ACTG1, RNF25, ODAD3, ZNF773, APOBEC3C, ATP11A,
ERG28, LOC643037, NEMP2, UFD1, DOCK11, GHR, PRPF4, RTTN, TMEM186, KIAA1586, ZSCAN25, SRP72, ZNF571, IFT56, SLC25A19, DPY19L4, CDC20B, SLC35A4, LNPEP, DDX31, ZNF582, SAMM50, LSM3, ZNF248, ZKSCAN2,
CETN3, TCN2, CPLANE2, ZNF592, SLC25A11, CAPN2, SLC15A4, DAPK2, MCRS1, WDR55, ARRDC1, ZNF221, TMEM67, INO80, CAPN5, PCNT, MLKL, NLN, TOR1B, MRPS23, MIA3, SCAND2P, IFI6, LURAP1, MRPL2
